Organism: Rattus norvegicus
Source: miEAA, miRTarBase mature

microRNAs (1):
rno-miR-22-5p

microRNA set: Pag1
